Organism: Homo sapiens
Source: Enrichr library lncHUB lncRNA Co-Expression
Set type: genes whose expression correlates most with the named gene across public RNA-seq samples
Resource: https://amp.pharm.mssm.edu/lnchub/

Genes (100):
POM121L12, ZNRF4, DPEP1, ACTL7A, RUBCNL, IQCF2, KIF2B, SPEM1, IQCF3, ADAM30, ENGASE, CDHR1, CCDC42, CMTM2, CDK8, CDH17, SCP2D1, COX19, GPR35, H1-7, GUCY2C, TEX44, NOX1, ODF1, CATSPERQ,
HMGB4, CCT8L2, PLCB4, PRM1, BPIFA3, SATB2, EPHB2, LELP1, CDX1, PHF7, NEK3, CLCN2, RNF43, TEX51, LY6G6D, HNF4A, ACTL7B, PDHA2, ACSBG2, LHFPL5, CAPN10, LRATD1, ANO9, ZPBP, PRELID3B,
PRR30, EPCAM, SPEM2, SPIRE2, AXIN2, ACTL9, CYLC2, GK2, ANKRD7, PRM3, CCDC70, SUN5, ETS2, ATP10B, LY6G6F, TMEM89, CDCA7, BOD1L2, P3R3URF, C10orf62, ASCL2, PRM2, TPD52L3, PPP3R2, IRGC,
UBQLN3, GARIN3, VIL1, SRPK1, TRABD2A, LY6G6E, SPPL2C, ANKRD40CL, SPMIP10, EPS8L3, CIMIP4, ACTRT2, HEPH, FAM24A, SPATA3, TEX38, C20orf173, C16orf82, C16orf78, CETN1, PGK2, PDSS1, CDX2, R3HDML, FERMT1

Set: LINC00658
